protein localization to nucleolus
Bos taurus, Gene Ontology annotations

A process in which a protein is transported to, or maintained in, a location within a nucleolus.

Identifier: GO:1902570
Synonyms: protein localisation in nucleolus; protein localisation to nucleolus; protein localization in nucleolus
Parent terms: is a protein localization to nucleus
Aspect: biological process
Evidence codes: IBA biological aspect of ancestor; IEA electronic annotation; ISS sequence or structural similarity

Genes annotated directly (4):
- NOL8 (nucleolar protein 8): involved in, IBA
- RPF2 (ribosome production factor 2 homolog): involved in, ISS
- RRS1 (ribosome biogenesis regulator 1 homolog): involved in, IEA; ISS
- UTP14A (UTP14A small subunit processome component): involved in, ISS

Genes annotated directly: involved in, IEA (6):
- HEATR1 (HEAT repeat containing 1)
- NOC4L (nucleolar complex associated 4 homolog)
- NOP14 (NOP14 nucleolar protein)
- NOP53 (NOP53 ribosome biogenesis factor)
- RRP7 (ribosomal RNA processing 7 homolog)
- UTP25 (UTP25 small subunit processome component)
